Organism: Homo sapiens
Source: ChEA3 tissue library, lymphatic
Content: genes co-expressed with the factor in samples of this tissue

Co-expressed genes (300):
EGLN1P1, AC112497.1, C19orf73, SH3GL1P2, HCG4P7, C11orf42, AC006014.7, UBQLN4P1, RP11-302B13.5, CTD-2207O23.10, GPR35, POM121L8P, RP11-446E9.1, ATP5MC2P4, SIRPAP1, RP11-355K23B.1, CYB561D1, CTD-3035D6.1, FANCD2OS, RP11-356C4.6, RP11-460N20.7, RP11-1134I14.4, OLIG1, CTD-2555K7.3, AC068044.1,
RP1-13D10.3, MTND4P22, S100A11P1, KRT18P47, RP11-486O13.3, RP11-543P15.1, SLC16A6P1, DLK2, ICE2P2, HNRNPCP3, PSMD7P1, UBE2V1P2, RP11-775J23.2, KRT18P36, USP12PY, RP11-753B7.2, HS6ST1P1, ABHD17AP4, SNHG28, RP11-172F4.2, PROK1, RP11-350J20.9, CTD-2014B16.2, AC115617.2, GP5,
CMTM5, FAM227B, HNRNPKP4, DACH2, SUCLG2P2, SLC34A3, RPS4XP13, BTNL8, RP13-228J13.8, ZNF628, CTD-3148I10.9, BEND3P2, IGLC5, RP11-390M11.1, PCDHGB8P, TAS2R13, RP5-979D14.1, SEC14L4, PPT2-EGFL8, OBSCN-AS1, SP3P, ADGRE3, CDC20B, AC105339.1, BMS1P9,
CDKL4, AC004951.5, PEAK3, UNGP1, RPL12P11, NHLRC4, ENPP7P11, ST20-MTHFS, RP5-837I24.1, RP11-673D15.8, ACP4, CTD-2021A8.3, AC111200.2, DAND5, RAD51L3-RFFL, ITLN1, RP11-56B16.1, NUTM2E, AP000295.9, TMEM121, SAMD5, PANX2, MDS2, DTX2P1, SLC36A3,
TAF1A, MAPK13, ASPHD2, BMS1P11, TADA2A, NANOGNB, CTC-559E9.6, CASTOR3P, NDST4, KCNH5, AP4S1, PROB1, RP11-386M24.4, RP11-51L5.5, UNC5A, AL049794.1, MYOZ3, RP11-737O24.3, RGPD4, HCN1, SPSB2, SLC6A17, TERB2, IPO7P1, BLOC1S3,
HOATZ, GGNBP1, ODAPH, TREH, RP11-628J14.1, NELFCD, AL023875.1, CHRNB4, NKX3-2, CLEC4D, OTOG, RP11-820K3.3, TVP23A, AC006946.12, SLC37A2, CFAP119, SERBP1P1, SEPTIN14, OLA1P2, MAGEB10, PTGES3L, GCNA, BANF1P3, TSPAN19, AC136289.1,
PKNOX2, RP11-153M7.3, RP11-34P1.1, GCLC, ZNF565, RP1L1, C10orf105, ENKD1, P2RX6, LGI1, TRPM2, SLED1, NPRL3, TAS2R43, MYH3, AC006978.6, NATD1, CENPUP2, LLPH, CRISP3, AC004980.10, C8orf34, SDHAP2, ABCD2, TRMT61A,
BSN, DNAJC30, CALM2P2, AC026248.1, OTUD6A, CLEC4E, HSP90AA4P, DLG2, C2orf76, B3GNT8, CYP2D7, TOR1B, TNXA, CCDC34, LOXL1, MIR1915HG, RPL3L, SUPT3H, FERP1, PEX39, TPTE2P6, ACTL10, CLEC4F, FBXL18, TRABD2A,
ZNF169, AJM1, AC004386.4, AGBL1, PHYH, CYP21A1P, RP11-169L17.3, NEURL2, RNF214, SLC30A10, BRD4, APOF, ARPC3P5, SPRYD7, CASP16P, RP11-77K12.1, TMEM42, SCN2B, JAK2, C2orf15, MARK2, CEP104, MRPL10, ZP3, RBM14-RBM4,
MTO1, PGLYRP1, ZSCAN2, POMZP3, ZNF429, FNBP1P1, ANKRD13D, KLHL35, TRPV4, ACSM6, GLIPR1L2, KBTBD12, CCDC134, TXNL4A, FAM178B, RP11-34P13.15, TSEN54, CIART, FAM117A, OTUD3, SLC26A1, RNF216, BCRP2, MAP2K4, TMUB2,
INSRR, CABP4, PADI4, RP11-98J23.1, ZNF79, CLDN16, AC083899.3, COX18, PCDHB15, TUBE1, C1DP1, SLC29A4, MAK, RP11-266L9.1, ADRA1D, APAF1, CCDC40, AC083899.1, ZNF724, RP5-961K14.2, PM20D1, BICRA, CD300LB, DNAJB12, AC005822.1,
TLCD3B, IKZF4, TRBV10-3, RP11-174O3.3, SC22CB-1E7.1, LGMNP1, NUP43, NIPAL4, NIM1K, FOLR3, KLHL27, BEST1, SEC14L6, TSLIG3C, RP11-347C12.1, AP006285.1, AP006285.2, CYP1A2, SLC52A1, SLC24A4, SP2, ANKRD36BP1, BCL2L14, LRRN2, RIN3

Transcription factor: ZNF575 (zinc finger protein 575)
